Organism: Homo sapiens
Source: Gene Ontology annotations
Aspect: cellular component
Evidence codes: IDA direct assay

Genes annotated directly (3):
- IGHM (immunoglobulin heavy constant mu): part of, IDA PMID:35981043; IDA PMID:36949194
- CD79A (CD79a molecule): part of, IDA PMID:35981043; IDA PMID:36949194
- CD79B (CD79b molecule): part of, IDA PMID:35981043; IDA PMID:36949194

GO term: IgM B cell receptor complex
An IgM immunoglobulin complex that is present in the plasma membrane of B cells and is composed of two identical immunoglobulin heavy chains of the IgM isotype and two identical immunoglobulin light chains and a signaling subunit, a heterodimer of the Ig-alpha and Ig-beta proteins.
Identifier: GO:0071755
Parent terms: is a B cell receptor complex; is a IgM immunoglobulin complex
